Marmota bobak: curated Gene Ontology annotations
Source: UniProt-GOA
Evidence codes: ISS sequence or structural similarity

mitochondrial inner membrane (cellular component, GO:0005743)
- MT-CYB (Cytochrome b): located in, ISS
